Organism: Mus musculus
Source: Mouse Genome Informatics, Mammalian Phenotype annotations of single-gene genotypes

Genes whose perturbation gives this phenotype (16):
- Col19a1 (collagen, type XIX, alpha 1): Col19a1<tm1Rmz>/Col19a1<tm1Rmz> PMID:15302855
- Fendrr (Foxf1 adjacent non-coding developmental regulatory RNA): Fendrr<tm1Vlcg>/Fendrr<tm1Vlcg> PMID:24381249
- Fzd4 (frizzled class receptor 4): Fzd4<tm1Nat>/Fzd4<tm1Nat> PMID:11425903
- Irf6 (interferon regulatory factor 6): Irf6<Gt(OST398253)Lex>/Irf6<Gt(OST398253)Lex> PMID:17041601
- Itch (itchy, E3 ubiquitin protein ligase): Itch<tm1b(EUCOMM)Hmgu>/Itch<tm1b(EUCOMM)Hmgu>
- Kit (Kit proto-oncogene receptor tyrosine kinase): Kit<tm2Bsm>/Kit<+> PMID:12754375; Kit<tm1Shta>/Kit<tm1Shta> PMID:18098338; Kit<tm1Shta>/Kit<+> PMID:18098338
- Krt14 (keratin 14): Krt14<tm1Efu>/Krt14<tm1Efu> PMID:7539810
- Krt6a (keratin 6A): Krt6a/Krt6b<tm1Cou>/Krt6a/Krt6b<tm1Cou> PMID:10953016
- Krt6b (keratin 6B): Krt6a/Krt6b<tm1Cou>/Krt6a/Krt6b<tm1Cou> PMID:10953016
- Mgat4d (MGAT4 family, member D): Mgat4d<tm1b(KOMP)Wtsi>/Mgat4d<tm1b(KOMP)Wtsi>
- Mmp15 (matrix metallopeptidase 15): Mmp15<tm1b(KOMP)Wtsi>/Mmp15<tm1b(KOMP)Wtsi>
- Mogs (mannosyl-oligosaccharide glucosidase): Mogs<tm1(KOMP)Vlcg>/Mogs<+>
- Shh (sonic hedgehog signaling molecule): Shh<tm1Amc>/Shh<tm1Amc> PMID:10821773
- Snrnp27 (small nuclear ribonucleoprotein 27 (U4/U6.U5)): Snrnp27<tm1b(EUCOMM)Wtsi>/Snrnp27<+>
- Sox2 (SRY (sex determining region Y)-box 2): Sox2<tm1Lpev>/Sox2<tm3Lpev> PMID:17015430; Sox2<tm1Lpev>/Sox2<tm2Lpev> PMID:17522155; Sox2<tm2Lpev>/Sox2<tm3Lpev> PMID:17522155
- Wbp11 (WW domain binding protein 11): Wbp11<em1Gcha>/Wbp11<+> PMID:33276377

Further genes annotated to more specific terms (51):
Abl1, Adam17, Atp2a2, Atp2c1, b2b1941Clo, Chrd, Chuk, Cplane2, Dhrs7b, Dync2h1, Efnb2, Egfr, Foxp4, Fuz, Gli2, Gucy1b1, Hoxc4, Ift172, Ip6k2, Itgb4, Jam3, Kdf1, Keap1, Krt13, Krt15,
Krt4, Krt5, lec, Lmna, Nkx2-1, Nog, Nos1, Pbx1, Pcsk5, Pdgfra, Plg, Qsox1, Rab25, Ripk4, Sharpin, Slc4a2, Slc9a3, Sox4, Spry2, Sqstm1, Sulf2, Tbc1d32, Thbs1, Trp63, Wdpcp,
Wdr35

Phenotype: abnormal esophagus morphology
any structural anomaly of the part of the digestive canal through which food passes from the pharynx to the stomach
Identifier: MP:0000467
Synonyms: abnormal oesophagus morphology
Parent terms: is a abnormal digestive system morphology
Child terms with annotated genes: abnormal esophageal epithelium morphology (17); abnormal esophageal smooth muscle morphology (5); abnormal esophagus development (6); esophageal atresia (7); increased esophageal papilloma incidence (3); tracheoesophageal fistula (17); absent esophagus (1); enlarged esophagus (11); esophageal ulcer (1); dilated esophagus (5); esophagogastric junction metaplasia (2); small esophagus (2); esophagus stenosis (3)
